metal resistance: decreased (iron(3+))
Candida albicans SC5314, Candida Genome Database phenotype annotations

Parent terms: is a metal resistance: decreased

Genes whose perturbation gives this phenotype (1):
- TFP1 (H(+)-transporting V1 sector ATPase subunit A): null, homozygous diploid, classical genetics PMID:25220074
